# regulation of translational initiation

Organism: Candida albicans SC5314
Source: Gene Ontology annotations
Aspect: biological process
Evidence codes: IBA biological aspect of ancestor

Any process that modulates the frequency, rate or extent of translational initiation.

Genes annotated directly (2):
- GCN2 (serine/threonine-protein kinase): involved in, IBA
- CAALFM_CR00820CA (uncharacterized protein): involved in, IBA

Further genes annotated to more specific terms (5):
- DED1 (DEAD-box ATP-dependent RNA helicase)
- GCN1 (Gcn1p)
- HOG1 (mitogen-activated protein kinase)
- RMS1 (ribosomal lysine N-methyltransferase)
- RPB7 (DNA-directed RNA polymerase II subunit)

Identifier: GO:0006446
Parent terms: is a regulation of translation
Regulates: regulates translational initiation
Child terms with annotated genes: regulation of translational initiation in response to stress (4); negative regulation of translational initiation (5); positive regulation of translational initiation (1); regulation of cytoplasmic translational initiation (5)
